Set: MP_ABNORMAL_OUTER_HAIR_CELL_STEREOCILIARY_BUNDLE_MORPHOLOGY
Species: Mus musculus
Database: MSigDB 2026.2.Mm, Mammalian Phenotype Ontology
Description: any structural anomaly or disruption of the typical V or W-like pattern of arrangement of mechanosensitive hair bundles located at the apical end of cochlear OHCs; each hair bundle is normally composed of ~100 nonmotile, actin-filled microvilli (stereocilia) arranged in rows of increasing height and coupled to one another by morphologically distinct links: tip links, horizontal top connectors, shaft connectors, and ankle links; most hair bundles also possess a single motile kinocilium immediately adjacent to the tallest (outermost) row of stereocilia; a fifth link type, the kinocilial link, connects the kinocilium to its neighboring stereocilia
Exact source: MP:0004527

Members (70):
- Actb (actin, beta)
- Actg1 (actin, gamma, cytoplasmic 1)
- Adgrv1 (adhesion G protein-coupled receptor V1)
- Atoh1 (atonal bHLH transcription factor 1)
- Atp2b2 (ATPase, Ca++ transporting, plasma membrane 2)
- Atp8b1 (ATPase, class I, type 8B, member 1)
- Baiap2l2 (BAI1-associated protein 2-like 2)
- Bbs1 (Bardet-Biedl syndrome 1)
- Bbs4 (Bardet-Biedl syndrome 4)
- Cacna1d (calcium channel, voltage-dependent, L type, alpha 1D subunit)
- Casp3 (caspase 3)
- Cdc14a (CDC14 cell division cycle 14A)
- Cdh23 (cadherin related 23 (otocadherin))
- Celsr1 (cadherin, EGF LAG seven-pass G-type receptor 1)
- Cib2 (calcium and integrin binding family member 2)
- Cldn14 (claudin 14)
- Cldn9 (claudin 9)
- Clrn1 (clarin 1)
- Cobl (cordon-bleu WH2 repeat)
- Crmp1 (collapsin response mediator protein 1)
- Elmod3 (ELMO/CED-12 domain containing 3)
- Espn (espin)
- Espnl (espin-like)
- Eya1 (EYA transcriptional coactivator and phosphatase 1)
- Fat4 (FAT atypical cadherin 4)
- Fscn2 (fascin actin-bundling protein 2)
- Gfi1 (growth factor independent 1 transcription repressor)
- Gpsm2 (G-protein signalling modulator 2 (AGS3-like, C. elegans))
- Grxcr1 (glutaredoxin, cysteine rich 1)
- Grxcr2 (glutaredoxin, cysteine rich 2)
- Ildr1 (immunoglobulin-like domain containing receptor 1)
- Kcne1 (potassium voltage-gated channel, Isk-related subfamily, member 1)
- Lhfpl5 (lipoma HMGIC fusion partner-like 5)
- Lrp6 (low density lipoprotein receptor-related protein 6)
- Mif (macrophage migration inhibitory factor (glycosylation-inhibiting factor))
- Mkks (McKusick-Kaufman syndrome)
- Mks1 (MKS transition zone complex subunit 1)
- Msrb3 (methionine sulfoxide reductase B3)
- Myo15a (myosin XVA)
- Myo6 (myosin VI)
- Myo7a (myosin VIIA)
- Nr2f1 (nuclear receptor subfamily 2, group F, member 1)
- Osbpl2 (oxysterol binding protein-like 2)
- Pax8 (paired box 8)
- Pcdh15 (protocadherin 15)
- Pdzd7 (PDZ domain containing 7)
- Pjvk (pejvakin)
- Pls1 (plastin 1 (I-isoform))
- Plscr5 (phospholipid scramblase family, member 5)
- Pou1f1 (POU domain, class 1, transcription factor 1)
- Pou4f3 (POU domain, class 4, transcription factor 3)
- Ptk7 (PTK7 protein tyrosine kinase 7)
- Ptprq (protein tyrosine phosphatase receptor type Q)
- Rdx (radixin)
- Rest (RE1-silencing transcription factor)
- Ripor2 (RHO family interacting cell polarization regulator 2)
- Sec24b (SEC24 homolog B, COPII coat complex component)
- Strc (stereocilin)
- Synj2 (synaptojanin 2)
- Tmc1 (transmembrane channel-like gene family 1)
- Tmprss3 (transmembrane protease, serine 3)
- Tprn (taperin)
- Triobp (TRIO and F-actin binding protein)
- Tshr (thyroid stimulating hormone receptor)
- Ush1c (USH1 protein network component harmonin)
- Ush1g (USH1 protein network component sans)
- Usp53 (ubiquitin specific peptidase 53)
- Vangl2 (VANGL planar cell polarity 2)
- Wfs1 (wolframin ER transmembrane glycoprotein)
- Whrn (whirlin)
